Organism: Mus musculus
Source: MSigDB 2026.2.Mm, GO biological process

Members (22):
Ids, Btk, Glb1, Idua, Hgsnat, Adamts4, Hyal1, Adamts12, Gusb, Hexb, Sgsh, Sulf1, Hyal4, Hexa, Naglu, Galns, Gns, Gpc1, Hpse, Arsb, Sulf2, Adamts20

Set: GOBP_PROTEOGLYCAN_CATABOLIC_PROCESS
proteoglycan catabolic process
Exact source: GO:0030167
